PMC8247203-12894 2021 856 MOESM1 ESM.docx-1-Up-regulated Genes Good Prognosis HR 1 Quadratic Down Genes 10
Homo sapiens, Enrichr library Rummagene signatures

Study: PMC8247203
Set type: gene sets mined from supplementary tables of open-access papers
Resource: https://rummagene.com/

Labelled up (11):
- IL1B (interleukin 1 beta)
- IL13 (interleukin 13)
- SOCS3 (suppressor of cytokine signaling 3)
- FOS (Fos proto-oncogene, AP-1 transcription factor subunit)
- SLC2A14 (solute carrier family 2 member 14)
- BCL6 (BCL6 transcription repressor)
- SLC2A3 (solute carrier family 2 member 3)
- DNAJB4 (DnaJ heat shock protein family (Hsp40) member B4)
- DUSP6 (dual specificity phosphatase 6)
- CCN1 (cellular communication network factor 1)
- JUNB (JunB proto-oncogene, AP-1 transcription factor subunit)
